# protein homodimerization activity (GO:0042803)

Organism: Saccharomyces cerevisiae
Source: YeastEnrichr library GO Molecular Function 2018
Set type: genes annotated to a Gene Ontology molecular function

Genes (19):
MSH2, YGL185C, GRX6, FZO1, VPS4, GOR1, BIM1, CDC34, DNM1, SSK1, GRX7, YPL113C, ASN2, BIK1, IRE1, VPS25, SEC6, ASN1, YML096W
